microRNA set: NONMMUG019638
Species: Mus musculus
Database: miEAA, NPInter mature

microRNAs (2):
- mmu-miR-423-3p
- mmu-miR-6921-5p
